# Angiodysplasia

Organism: Homo sapiens
Source: Harmonizome dataset DISEASES Text-mining Gene-Disease Association Evidence Scores 2025
Set type: disease
Association: gene-disease associations from automated text-mining of biomedical literature
Measurement: association by text-mining

A vascular disease that is characterized as a small vascular malformation of the gut. (Human Disease Ontology, DOID_2494)

Genes (62):
- VWF (von Willebrand factor)
- ADAMTS13 (ADAM metallopeptidase with thrombospondin type 1 motif 13)
- ATP12A (ATPase H+/K+ transporting non-gastric alpha2 subunit)
- ATP4A (ATPase H+/K+ transporting subunit alpha)
- SST (somatostatin)
- F8 (coagulation factor VIII)
- ANGPT2 (angiopoietin 2)
- ACVRL1 (activin A receptor like type 1)
- F2 (coagulation factor II, thrombin)
- F3 (coagulation factor III, tissue factor)
- ENG (endoglin)
- ANGPT1 (angiopoietin 1)
- GP1BA (glycoprotein Ib platelet subunit alpha)
- TEK (TEK receptor tyrosine kinase)
- CD34 (CD34 molecule)
- F7 (coagulation factor VII)
- SHKBP1 (SH3KBP1 binding protein 1)
- CHRM3 (cholinergic receptor muscarinic 3)
- ALB (albumin)
- ITGA2B (integrin subunit alpha 2b)
- MAMDC4 (MAM domain containing 4)
- GAST (gastrin)
- EPO (erythropoietin)
- SMAD4 (SMAD family member 4)
- CRP (C-reactive protein)
- KDR (kinase insert domain receptor)
- F10 (coagulation factor X)
- PECAM1 (platelet and endothelial cell adhesion molecule 1)
- F9 (coagulation factor IX)
- OR2AG1 (olfactory receptor family 2 subfamily AG member 1)
- HAMP (hepcidin antimicrobial peptide)
- CCNB3 (cyclin B3)
- NUTM2B (NUT family member 2B)
- GP6 (glycoprotein VI platelet)
- ACE (angiotensin I converting enzyme)
- PLG (plasminogen)
- P2RY12 (purinergic receptor P2Y12)
- SELP (selectin P)
- SYNGAP1 (synaptic Ras GTPase activating protein 1)
- NPPB (natriuretic peptide B)
- TGFB1 (transforming growth factor beta 1)
- GPT (glutamic--pyruvic transaminase)
- CREB3L1 (cAMP responsive element binding protein 3 like 1)
- CHRM2 (cholinergic receptor muscarinic 2)
- F2R (coagulation factor II thrombin receptor)
- STXBP5 (syntaxin binding protein 5)
- TNF (tumor necrosis factor)
- PYY (peptide YY)
- MAF (MAF bZIP transcription factor)
- PPY (pancreatic polypeptide)
- FGF2 (fibroblast growth factor 2)
- PRMT1 (protein arginine methyltransferase 1)
- CHGA (chromogranin A)
- TLE1 (TLE family member 1, transcriptional corepressor)
- LGALS3 (galectin 3)
- REN (renin)
- IL6 (interleukin 6)
- MME (membrane metalloendopeptidase)
- GDF2 (growth differentiation factor 2)
- F11 (coagulation factor XI)
- ITGB3 (integrin subunit beta 3)
- PLAT (plasminogen activator, tissue type)
